Gene set: eosinophilic gastritis
Species: Homo sapiens
Database: Harmonizome dataset DISEASES Text-mining Gene-Disease Association Evidence Scores
Set type: disease
Association: gene-disease associations from automated text-mining of biomedical literature
Measurement: association by text-mining

Genes (7):
- ATP12A (ATPase H+/K+ transporting non-gastric alpha2 subunit)
- ATP4A (ATPase H+/K+ transporting subunit alpha)
- IL5 (interleukin 5)
- CSN1S1 (casein alpha s1)
- CD4 (CD4 molecule)
- FOXP3 (forkhead box P3)
- DNAH8 (dynein axonemal heavy chain 8)
